Slc32 family of vesicular gaba transporters (SLC32)
Drosophila melanogaster, FlyBase gene groups

Identifier: FBgg0000672
Parent terms: subgroup of Transmembrane carrier proteins (SLC)

Members (2):
- mah (mahogany)
- VGAT (Vesicular GABA Transporter)
